Organism: Mus musculus
Source: Gene Ontology annotations
Aspect: biological process
Evidence codes: IDA direct assay; IEA electronic annotation; IGI genetic interaction; IMP mutant phenotype; ISO sequence orthology; ISS sequence or structural similarity

Genes annotated directly (25):
- Acsl4 (acyl-CoA synthetase long-chain family member 4): involved in, ISO
- Arf4 (ARF GTPase 4): acts upstream of or within, IMP PMID:23050017; ISO
- Arid1b (AT-rich interaction domain 1B): acts upstream of or within, IMP PMID:26937011
- Camk2a (calcium/calmodulin-dependent protein kinase II alpha): involved in, ISS; IEA; ISO
- Cntnap2 (contactin associated protein-like 2): involved in, IMP PMID:23074245; IMP (part of maintenance of synapse structure) PMID:25951243
- Dipk1c (divergent protein kinase domain 1C): acts upstream of or within, IMP PMID:35858575
- Dscam (DS cell adhesion molecule): acts upstream of or within, IDA PMID:34848499; IMP PMID:34848499
- Ephb1 (Eph receptor B1): acts upstream of or within, ISO PMID:17310244 | involved in, IMP PMID:14691139
- Ephb2 (Eph receptor B2): involved in, IMP PMID:14691139
- Ephb3 (Eph receptor B3): involved in, IMP PMID:14691139
- Fmr1 (fragile X messenger ribonucleoprotein 1): acts upstream of or within, IGI with Pak3 PMID:23509247; IGI with Pak1 PMID:23509247; IGI with Pak2 PMID:23509247; IGI with Pak4 PMID:23509247
- Git1 (GIT ArfGAP 1): acts upstream of or within, ISO PMID:17310244
- Iqsec1 (IQ motif and Sec7 domain 1): involved in, IMP PMID:31607425
- Nck2 (non-catalytic region of tyrosine kinase adaptor protein 2): acts upstream of or within, ISO PMID:17310244
- Ndp (Norrie disease (pseudoglioma) (human)): acts upstream of or within, IMP PMID:30936556
- Pak1 (p21 (RAC1) activated kinase 1): acts upstream of or within, IGI with Fmr1 PMID:23509247 | involved in, IEA
- Pak2 (p21 (RAC1) activated kinase 2): acts upstream of or within, IGI with Fmr1 PMID:23509247 | involved in, IEA
- Pak3 (p21 (RAC1) activated kinase 3): acts upstream of or within, IGI with Fmr1 PMID:23509247 | involved in, IEA
- Pak4 (p21 (RAC1) activated kinase 4): acts upstream of or within, IGI with Fmr1 PMID:23509247
- Slc12a5 (solute carrier family 12, member 5): involved in, ISO; IEA
- Slc9a6 (solute carrier family 9 (sodium/hydrogen exchanger), member 6): acts upstream of or within, IMP PMID:24035762
- Spire1 (spire type actin nucleation factor 1): acts upstream of or within, IMP (occurs in entorhinal cortex) PMID:24345451
- Srgap2 (SLIT-ROBO Rho GTPase activating protein 2): involved in, IMP PMID:22559944; ISO
- Uba6 (ubiquitin-like modifier activating enzyme 6): acts upstream of or within, IMP (occurs in CNS neuron (sensu Vertebrata); occurs in amygdala) PMID:23499007
- Ulk4 (unc-51-like kinase 4): acts upstream of or within, IMP PMID:35522199

Further genes annotated to more specific terms (18):
Ctnnd2 Epha5 Dock10 Dvl1 Prmt3 Myo5b Hdac6 Dlg4 Septin7 Ints6 Wnt7a Shank1 Pten Dip2a Cdc42 Zfp365 Shank3 Wasl

GO term: dendritic spine development
The process whose specific outcome is the progression of the dendritic spine over time, from its formation to the mature structure. A dendritic spine is a protrusion from a dendrite and a specialized subcellular compartment involved in synaptic transmission.
Identifier: GO:0060996
Parent terms: is a anatomical structure development; part of dendrite development
Child terms with annotated genes: dendritic spine morphogenesis (22)
